# box C/D methylation guide snoRNP complex binding

Organism: Xenopus tropicalis
Source: Gene Ontology annotations
Aspect: molecular function
Evidence codes: IBA biological aspect of ancestor

Binding to a box C/D methylation guide snoRNP complex.

Genes annotated directly (1):
- nopchap1 (NOP protein chaperone 1): enables, IBA

Identifier: GO:0062064
Parent terms: is a snoRNP binding
